Pluripotent cell, Undefined
Homo sapiens, CellMarker 2.0

Papers: Inference and multiscale model of epithelial-to-mesenchymal transition via single-cell transcriptomic data. Nucleic acids research 2020 (PMID 32870263)
Tissue: Undefined
Condition: normal

Marker genes (3):
- NANOG (Nanog homeobox): experiment (PMID 32870263)
- SOX2 (SRY-box transcription factor 2): experiment (PMID 32870263)
- POU5F1 (POU class 5 homeobox 1): experiment (PMID 32870263)
